Set: Skin-naive B Cell
Species: Homo sapiens
Database: Enrichr library Tabula Sapiens
Set type: marker genes of a cell type
Resource: https://tabula-sapiens-portal.ds.czbiohub.org/

Genes (100):
- RPL7A (ribosomal protein L7a)
- UQCRH (ubiquinol-cytochrome c reductase hinge protein)
- RPL12 (ribosomal protein L12)
- RPS9 (ribosomal protein S9)
- RPLP2 (ribosomal protein lateral stalk subunit P2)
- TMSB4X (thymosin beta 4 X-linked)
- RPL29 (ribosomal protein L29)
- RPL9 (ribosomal protein L9)
- MT-CO2 (mitochondrially encoded cytochrome c oxidase II)
- RPS16 (ribosomal protein S16)
- EEF1A1 (eukaryotic translation elongation factor 1 alpha 1)
- TMSB10 (thymosin beta 10)
- RPL5 (ribosomal protein L5)
- EEF1B2 (eukaryotic translation elongation factor 1 beta 2)
- RPLP0 (ribosomal protein lateral stalk subunit P0)
- FTL (ferritin light chain)
- BTG1 (BTG anti-proliferation factor 1)
- MT-ATP6 (mitochondrially encoded ATP synthase 6)
- RPLP1 (ribosomal protein lateral stalk subunit P1)
- RPS26 (ribosomal protein S26)
- LGALS1 (galectin 1)
- RPL26 (ribosomal protein L26)
- RPS8 (ribosomal protein S8)
- RPL4 (ribosomal protein L4)
- RPS23 (ribosomal protein S23)
- RPS11 (ribosomal protein S11)
- EEF1D (eukaryotic translation elongation factor 1 delta)
- RPS29 (ribosomal protein S29)
- RPL3 (ribosomal protein L3)
- HLA-B (major histocompatibility complex, class I, B)
- RPL18 (ribosomal protein L18)
- RPS18 (ribosomal protein S18)
- ACTG1 (actin gamma 1)
- RPL30 (ribosomal protein L30)
- RPL15 (ribosomal protein L15)
- RPL18A (ribosomal protein L18a)
- GAPDH (glyceraldehyde-3-phosphate dehydrogenase)
- NACA (nascent polypeptide associated complex subunit alpha)
- RPL41 (ribosomal protein L41)
- B2M (beta-2-microglobulin)
- RPS5 (ribosomal protein S5)
- RPL28 (ribosomal protein L28)
- RPS3 (ribosomal protein S3)
- RPS4X (ribosomal protein S4 X-linked)
- RPL27A (ribosomal protein L27a)
- RPL39 (ribosomal protein L39)
- RPL32 (ribosomal protein L32)
- UBA52 (ubiquitin A-52 residue ribosomal protein fusion product 1)
- RPS10 (ribosomal protein S10)
- RPS2 (ribosomal protein S2)
- RPL37A (ribosomal protein L37a)
- RPL37 (ribosomal protein L37)
- RPS7 (ribosomal protein S7)
- RPL35A (ribosomal protein L35a)
- FAU (FAU ubiquitin like and ribosomal protein S30 fusion)
- RPL23A (ribosomal protein L23a)
- RPL22 (ribosomal protein L22)
- RPL27 (ribosomal protein L27)
- RPL34 (ribosomal protein L34)
- CD74 (CD74 molecule)
- RPL11 (ribosomal protein L11)
- RPS27 (ribosomal protein S27)
- RPL6 (ribosomal protein L6)
- FTH1 (ferritin heavy chain 1)
- RACK1 (receptor for activated C kinase 1)
- RPL10A (ribosomal protein L10a)
- RPS15 (ribosomal protein S15)
- RPS21 (ribosomal protein S21)
- RPL13A (ribosomal protein L13a)
- MT-ND4 (mitochondrially encoded NADH dehydrogenase 4)
- RPS28 (ribosomal protein S28)
- MT-CO1 (mitochondrially encoded cytochrome c oxidase I)
- MT-CO3 (mitochondrially encoded cytochrome c oxidase III)
- VIM (vimentin)
- RPS13 (ribosomal protein S13)
- RPS15A (ribosomal protein S15a)
- LAPTM5 (lysosomal protein transmembrane 5)
- RPS25 (ribosomal protein S25)
- PFDN5 (prefoldin subunit 5)
- MT-CYB (mitochondrially encoded cytochrome b)
- TPT1 (tumor protein, translationally-controlled 1)
- RPS6 (ribosomal protein S6)
- RPS3A (ribosomal protein S3A)
- RPL36 (ribosomal protein L36)
- RPL21 (ribosomal protein L21)
- PTMA (prothymosin alpha)
- RPS19 (ribosomal protein S19)
- RPL8 (ribosomal protein L8)
- RPL38 (ribosomal protein L38)
- RPL35 (ribosomal protein L35)
- RPSA (ribosomal protein SA)
- RPL19 (ribosomal protein L19)
- RPS24 (ribosomal protein S24)
- RPS27A (ribosomal protein S27a)
- ARID5B (AT-rich interaction domain 5B)
- EIF1 (eukaryotic translation initiation factor 1)
- MT-ND3 (mitochondrially encoded NADH dehydrogenase 3)
- RPS14 (ribosomal protein S14)
- CXCR4 (C-X-C motif chemokine receptor 4)
- RPL14 (ribosomal protein L14)
